familial partial lipodystrophy type 3
Caenorhabditis elegans, Alliance of Genome Resources disease annotations

A familial partial lipodystrophy characterized by autosomal dominant inheritance that has material basis in mutation in the PPARG gene on chromosome 3p25.

Identifier: DOID:0070204
Synonyms: familial partial lipodystrophy associated with PPARG mutations; FPLD3; PPARG-related familial partial lipodystrophy; PPARG-related FPLD
Parent terms: is a familial partial lipodystrophy; is a autosomal dominant disease
Evidence codes: IEA electronic annotation

Associated genes (1):
- sex-1 (Steroid hormone receptor family member cnr14): implicated via orthology, IEA based on PPARG (Hsa)
